Organism: Homo sapiens
Source: DrugCentral

Targets (18):
- ADRA2A (adrenoceptor alpha 2A): agonist; pKi 9.54; gpcr
- HTR2A (5-hydroxytryptamine receptor 2A): pKi 6.59; gpcr
- CHRM5 (cholinergic receptor muscarinic 5): pKi 6.019; gpcr
- HTR1A (5-hydroxytryptamine receptor 1A): pKi 8.493; gpcr
- NISCH (nischarin): pKi 8.21; membrane receptor
- ADRA1A (adrenoceptor alpha 1A): agonist; mechanism of action; pKi 8.2; gpcr
- CYP2D6 (cytochrome P450 family 2 subfamily D member 6 (gene/pseudogene)): pIC50 6.699; enzyme
- ADRA2C (adrenoceptor alpha 2C): agonist; pKi 9; gpcr
- HTR1B (5-hydroxytryptamine receptor 1B): pKi 9.52; gpcr
- HTR1E (5-hydroxytryptamine receptor 1E): pKi 6.379; gpcr
- CHRM4 (cholinergic receptor muscarinic 4): pKi 6.342; gpcr
- ADRA1D (adrenoceptor alpha 1D): agonist; pKi 6.4; gpcr
- ADRA2B (adrenoceptor alpha 2B): agonist; mechanism of action; pKi 6.2; gpcr
- ADRA1B (adrenoceptor alpha 1B): agonist; pKi 6.5; gpcr
- HTR1D (5-hydroxytryptamine receptor 1D): pKi 9.4; gpcr
- HTR2B (5-hydroxytryptamine receptor 2B): pKi 6.83; gpcr
- HTR6 (5-hydroxytryptamine receptor 6): pKi 6.111; gpcr
- HTR2C (5-hydroxytryptamine receptor 2C): agonist; pKi 6.8; gpcr

Compound: oxymetazoline
